# endolysosome membrane (GO:0036020)

Organism: Homo sapiens
Source: miEAA, GO Annotations indirect mature

microRNAs (456):
hsa-let-7a-3p hsa-let-7b-3p hsa-let-7b-5p hsa-let-7e-5p hsa-let-7f-1-3p hsa-let-7f-2-3p hsa-miR-1-3p hsa-miR-103a-3p hsa-miR-106a-3p hsa-miR-106a-5p hsa-miR-106b-5p hsa-miR-1182 hsa-miR-1185-1-3p hsa-miR-1185-2-3p hsa-miR-1208 hsa-miR-122-3p hsa-miR-122-5p hsa-miR-1226-3p hsa-miR-1228-3p hsa-miR-1229-3p hsa-miR-1229-5p hsa-miR-1234-3p hsa-miR-1236-3p hsa-miR-124-3p hsa-miR-1247-3p
hsa-miR-1249-5p hsa-miR-1252-5p hsa-miR-1273h-3p hsa-miR-1273h-5p hsa-miR-1275 hsa-miR-1277-5p hsa-miR-128-1-5p hsa-miR-128-2-5p hsa-miR-128-3p hsa-miR-1283 hsa-miR-1284 hsa-miR-1293 hsa-miR-1295b-5p hsa-miR-1303 hsa-miR-1304-3p hsa-miR-1305 hsa-miR-1307-3p hsa-miR-130a-3p hsa-miR-130b-3p hsa-miR-132-3p hsa-miR-1321 hsa-miR-1343-5p hsa-miR-137-3p hsa-miR-140-3p hsa-miR-140-5p
hsa-miR-142-3p hsa-miR-1468-3p hsa-miR-147a hsa-miR-148a-3p hsa-miR-148b-3p hsa-miR-149-3p hsa-miR-149-5p hsa-miR-150-5p hsa-miR-151a-5p hsa-miR-152-3p hsa-miR-155-5p hsa-miR-15a-5p hsa-miR-15b-5p hsa-miR-16-5p hsa-miR-17-5p hsa-miR-181a-5p hsa-miR-181b-2-3p hsa-miR-181b-3p hsa-miR-181b-5p hsa-miR-181c-5p hsa-miR-181d-5p hsa-miR-186-3p hsa-miR-186-5p hsa-miR-187-5p hsa-miR-188-3p
hsa-miR-188-5p hsa-miR-190a-3p hsa-miR-1912-3p hsa-miR-1915-3p hsa-miR-192-5p hsa-miR-193a-5p hsa-miR-195-3p hsa-miR-195-5p hsa-miR-196a-5p hsa-miR-197-5p hsa-miR-1972 hsa-miR-1976 hsa-miR-199a-5p hsa-miR-19a-3p hsa-miR-19b-3p hsa-miR-203b-3p hsa-miR-205-3p hsa-miR-20a-5p hsa-miR-20b-5p hsa-miR-21-5p hsa-miR-212-3p hsa-miR-214-3p hsa-miR-215-5p hsa-miR-216a-3p hsa-miR-218-5p
hsa-miR-221-3p hsa-miR-223-5p hsa-miR-224-5p hsa-miR-2276-3p hsa-miR-2277-3p hsa-miR-2392 hsa-miR-23b-3p hsa-miR-25-3p hsa-miR-26b-3p hsa-miR-26b-5p hsa-miR-27a-3p hsa-miR-27b-3p hsa-miR-299-5p hsa-miR-300 hsa-miR-301a-3p hsa-miR-301b-3p hsa-miR-302a-3p hsa-miR-302b-3p hsa-miR-302b-5p hsa-miR-302c-3p hsa-miR-302d-3p hsa-miR-302d-5p hsa-miR-302e hsa-miR-30a-5p hsa-miR-30b-3p
hsa-miR-30b-5p hsa-miR-30c-5p hsa-miR-30d-5p hsa-miR-30e-5p hsa-miR-31-5p hsa-miR-3121-3p hsa-miR-3126-5p hsa-miR-3132 hsa-miR-3133 hsa-miR-3135b hsa-miR-3140-3p hsa-miR-3150a-3p hsa-miR-3150b-3p hsa-miR-3155a hsa-miR-3155b hsa-miR-3159 hsa-miR-3161 hsa-miR-3163 hsa-miR-3174 hsa-miR-3175 hsa-miR-3184-5p hsa-miR-32-5p hsa-miR-324-3p hsa-miR-331-3p hsa-miR-335-3p
hsa-miR-335-5p hsa-miR-33a-3p hsa-miR-34a-5p hsa-miR-34c-5p hsa-miR-3529-3p hsa-miR-3605-5p hsa-miR-3612 hsa-miR-3613-3p hsa-miR-3617-5p hsa-miR-3619-5p hsa-miR-363-3p hsa-miR-363-5p hsa-miR-3652 hsa-miR-365a-3p hsa-miR-365b-3p hsa-miR-3662 hsa-miR-3665 hsa-miR-3666 hsa-miR-367-3p hsa-miR-367-5p hsa-miR-3678-3p hsa-miR-3681-3p hsa-miR-3688-5p hsa-miR-3689a-3p hsa-miR-3689a-5p
hsa-miR-3689b-3p hsa-miR-3689b-5p hsa-miR-3689c hsa-miR-3689e hsa-miR-3689f hsa-miR-3692-3p hsa-miR-372-3p hsa-miR-373-3p hsa-miR-376a-5p hsa-miR-377-3p hsa-miR-377-5p hsa-miR-381-3p hsa-miR-382-5p hsa-miR-3911 hsa-miR-3913-3p hsa-miR-3942-3p hsa-miR-3976 hsa-miR-410-3p hsa-miR-423-3p hsa-miR-423-5p hsa-miR-424-5p hsa-miR-4251 hsa-miR-4255 hsa-miR-4262 hsa-miR-4279
hsa-miR-4284 hsa-miR-4286 hsa-miR-4295 hsa-miR-4301 hsa-miR-4325 hsa-miR-4326 hsa-miR-4420 hsa-miR-4423-5p hsa-miR-4428 hsa-miR-4430 hsa-miR-4442 hsa-miR-4446-3p hsa-miR-4447 hsa-miR-4472 hsa-miR-4481 hsa-miR-4483 hsa-miR-449a hsa-miR-449b-3p hsa-miR-449b-5p hsa-miR-4504 hsa-miR-450b-5p hsa-miR-4510 hsa-miR-4524a-5p hsa-miR-4524b-5p hsa-miR-4525
hsa-miR-4533 hsa-miR-4539 hsa-miR-454-3p hsa-miR-4638-5p hsa-miR-4651 hsa-miR-4656 hsa-miR-4662a-3p hsa-miR-4665-5p hsa-miR-4666a-3p hsa-miR-4667-5p hsa-miR-4668-3p hsa-miR-4670-5p hsa-miR-4681 hsa-miR-4690-5p hsa-miR-4691-3p hsa-miR-4695-5p hsa-miR-4700-5p hsa-miR-4701-5p hsa-miR-4708-3p hsa-miR-4709-5p hsa-miR-4717-5p hsa-miR-4721 hsa-miR-4722-5p hsa-miR-4723-5p hsa-miR-4728-5p
hsa-miR-4731-5p hsa-miR-4739 hsa-miR-4745-5p hsa-miR-4747-5p hsa-miR-4756-5p hsa-miR-4779 hsa-miR-4780 hsa-miR-4784 hsa-miR-4786-5p hsa-miR-4795-5p hsa-miR-4802-5p hsa-miR-4803 hsa-miR-483-5p hsa-miR-484 hsa-miR-485-3p hsa-miR-485-5p hsa-miR-487a-3p hsa-miR-495-3p hsa-miR-497-5p hsa-miR-500b-3p hsa-miR-5010-5p hsa-miR-5011-5p hsa-miR-503-5p hsa-miR-504-3p hsa-miR-506-5p
hsa-miR-5089-5p hsa-miR-5094 hsa-miR-511-3p hsa-miR-512-3p hsa-miR-518a-5p hsa-miR-5196-5p hsa-miR-519a-3p hsa-miR-519b-3p hsa-miR-519c-3p hsa-miR-519d-3p hsa-miR-520a-3p hsa-miR-520b-3p hsa-miR-520c-3p hsa-miR-520d-3p hsa-miR-520d-5p hsa-miR-520e-3p hsa-miR-520g-3p hsa-miR-520h hsa-miR-524-5p hsa-miR-526b-3p hsa-miR-527 hsa-miR-532-3p hsa-miR-539-3p hsa-miR-539-5p hsa-miR-541-3p
hsa-miR-543 hsa-miR-544a hsa-miR-548ac hsa-miR-548aj-5p hsa-miR-548au-3p hsa-miR-548aw hsa-miR-548b-3p hsa-miR-548bb-3p hsa-miR-548c-3p hsa-miR-548d-3p hsa-miR-548e-5p hsa-miR-548f-5p hsa-miR-548g-5p hsa-miR-548h-3p hsa-miR-548x-5p hsa-miR-548z hsa-miR-549a-3p hsa-miR-5586-3p hsa-miR-5589-5p hsa-miR-5681a hsa-miR-5688 hsa-miR-5698 hsa-miR-574-3p hsa-miR-586 hsa-miR-588
hsa-miR-593-3p hsa-miR-603 hsa-miR-605-5p hsa-miR-6072 hsa-miR-6073 hsa-miR-608 hsa-miR-6083 hsa-miR-6086 hsa-miR-6089 hsa-miR-6090 hsa-miR-6127 hsa-miR-6129 hsa-miR-6130 hsa-miR-6133 hsa-miR-615-3p hsa-miR-6165 hsa-miR-619-5p hsa-miR-623 hsa-miR-625-5p hsa-miR-627-3p hsa-miR-641 hsa-miR-644a hsa-miR-646 hsa-miR-650 hsa-miR-6501-5p
hsa-miR-6506-5p hsa-miR-651-3p hsa-miR-6511b-5p hsa-miR-6515-5p hsa-miR-653-3p hsa-miR-654-5p hsa-miR-656-5p hsa-miR-665 hsa-miR-6716-5p hsa-miR-6741-3p hsa-miR-6741-5p hsa-miR-6742-3p hsa-miR-6745 hsa-miR-6746-5p hsa-miR-6747-3p hsa-miR-6748-5p hsa-miR-6750-5p hsa-miR-6756-5p hsa-miR-6758-3p hsa-miR-6758-5p hsa-miR-6760-3p hsa-miR-6761-5p hsa-miR-6763-5p hsa-miR-6764-5p hsa-miR-6765-3p
hsa-miR-6766-5p hsa-miR-6769a-5p hsa-miR-6769b-5p hsa-miR-6771-5p hsa-miR-6776-5p hsa-miR-6778-3p hsa-miR-6779-5p hsa-miR-6780a-3p hsa-miR-6780a-5p hsa-miR-6780b-3p hsa-miR-6781-5p hsa-miR-6782-5p hsa-miR-6784-5p hsa-miR-6785-5p hsa-miR-6790-3p hsa-miR-6797-5p hsa-miR-6799-5p hsa-miR-6809-5p hsa-miR-6811-5p hsa-miR-6814-5p hsa-miR-6815-5p hsa-miR-6818-3p hsa-miR-6822-5p hsa-miR-6825-5p hsa-miR-6837-3p
hsa-miR-6838-5p hsa-miR-6845-3p hsa-miR-6852-5p hsa-miR-6856-5p hsa-miR-6864-5p hsa-miR-6865-5p hsa-miR-6866-3p hsa-miR-6867-5p hsa-miR-6869-5p hsa-miR-6870-5p hsa-miR-6871-5p hsa-miR-6873-5p hsa-miR-6875-5p hsa-miR-6881-3p hsa-miR-6882-5p hsa-miR-6883-5p hsa-miR-6884-5p hsa-miR-6885-3p hsa-miR-6890-3p hsa-miR-6891-3p hsa-miR-6894-5p hsa-miR-6895-3p hsa-miR-7-1-3p hsa-miR-7-2-3p hsa-miR-7106-5p
hsa-miR-7107-5p hsa-miR-7111-3p hsa-miR-7111-5p hsa-miR-7113-5p hsa-miR-744-3p hsa-miR-744-5p hsa-miR-758-3p hsa-miR-759 hsa-miR-761 hsa-miR-765 hsa-miR-7703 hsa-miR-7704 hsa-miR-7845-5p hsa-miR-7851-3p hsa-miR-7852-3p hsa-miR-802 hsa-miR-8053 hsa-miR-8070 hsa-miR-8087 hsa-miR-8089 hsa-miR-877-3p hsa-miR-877-5p hsa-miR-891b hsa-miR-92a-2-5p hsa-miR-92a-3p
hsa-miR-92b-3p hsa-miR-93-5p hsa-miR-939-5p hsa-miR-98-3p hsa-miR-99a-3p hsa-miR-99a-5p
